increased retroperitoneal fat pad weight
Mus musculus, Mouse Genome Informatics, Mammalian Phenotype annotations of single-gene genotypes

greater than average weight of the encapsulated adipose tissue found on the dorsal side of the peritoneum

Identifier: MP:0009304
Synonyms: increased retroperitoneal fat depot weight
Parent terms: is a abnormal retroperitoneal fat pad morphology

Genes whose perturbation gives this phenotype (17):
- a (nonagouti): A<y>/A PMID:18172198
- Esr1 (estrogen receptor 1 (alpha)): Esr1<tm1Ksk>/Esr1<tm1Ksk> PMID:11095962
- Gdf15 (growth differentiation factor 15): Gdf15<tm1Breit>/Gdf15<tm1Breit> PMID:23468844
- Ghr (growth hormone receptor): Ghr<tm1Jjk>/Ghr<tm1Jjk> PMID:15231300
- Gpr12 (G-protein coupled receptor 12): Gpr12<tm1Dgen>/Gpr12<tm1Dgen> PMID:16887097
- Gpr61 (G protein-coupled receptor 61): Gpr61<tm1Dgen>/Gpr61<tm1Dgen> PMID:21971119
- Il1r1 (interleukin 1 receptor, type I): Il1r1<tm1Imx>/Il1r1<tm1Imx> PMID:16644674
- Kdm3a (lysine (K)-specific demethylase 3A): Kdm3a<tm1.1Jsak>/Kdm3a<tm1.1Jsak> PMID:19624751
- Nos3 (nitric oxide synthase 3, endothelial cell): Nos3<tm2.1Plh>/Nos3<tm2.1Plh> PMID:23291238
- Npffr2 (neuropeptide FF receptor 2): Npffr2<tm1.1Hhzg>/Npffr2<tm1.1Hhzg> PMID:30413707
- Npy1r (neuropeptide Y receptor Y1): Npy1r<tm1Tped>/Npy1r<tm1Tped> PMID:14525913; Npy1r<tm1Mnak>/Npy1r<tm1Mnak> PMID:9861026
- Npy5r (neuropeptide Y receptor Y5): Npy5r<tm1Rpa>/Npy5r<tm1Rpa> PMID:14525913
- Npy6r (neuropeptide Y receptor Y6): Npy6r<tm1Hhzg>/Npy6r<tm1Hhzg> PMID:24411939
- Pomc (pro-opiomelanocortin-alpha): Pomc<tm1Low>/Pomc<tm1Low> PMID:12697680
- Pon3 (paraoxonase 3): Pon3<tm1Dmsh>/Pon3<tm1Dmsh> PMID:25477283
- Slc30a5 (solute carrier family 30 (zinc transporter), member 5): Slc30a5<tm1Ynak>/Slc30a5<tm1Ynak> PMID:12095919
- Wrn (Werner syndrome RecQ like helicase): Wrn<tm1Led>/Wrn<tm1Led> PMID:16330174
